Organism: Homo sapiens
Source: Alliance of Genome Resources disease annotations
Evidence codes: IAGP association of genotype and phenotype

Associated genes (1):
- TRAF3 (TNF receptor associated factor 3): implicated, IAGP

Disease: immunodeficiency 132A
A primary immunodeficiency disease that is characterized by increased susceptibility to infection with certain pathogens and that has material basis in heterozygous dominant-negative mutation in the TRAF3 gene on chromosome 14q32.
Identifier: DOID:0061101
Synonyms: Herpes Simplex Encephalitis 3; IIAE5; IMD132A; TRAF3 HAPLOINSUFFICIENCY
Parent terms: is a autosomal dominant disease; is a primary immunodeficiency disease; is a Herpes Simplex Encephalitis
